Compound: PD234614
Species: Homo sapiens
Database: Probes & Drugs

Targets (4):
- FGFR1 (fibroblast growth factor receptor 1): biochemical pActivity 5.33
- FGFR2 (fibroblast growth factor receptor 2): biochemical pActivity 5.32
- FGFR3 (fibroblast growth factor receptor 3): biochemical pActivity 5.06
- FGFR4 (fibroblast growth factor receptor 4): covalent
